ubiquitin recycling
Drosophila melanogaster, Gene Ontology annotations

Any process involved in the maintenance of an internal steady state of ubiquitin monomers and free ubiquitin chains at the level of the cell by recycling ubiquitin from proteasome-bound ubiquitinated intermediates.

Identifier: GO:0010992
Parent terms: is a cellular homeostasis
Child terms with annotated genes: free ubiquitin chain depolymerization (1)
Aspect: biological process
Evidence codes: IMP mutant phenotype

Genes annotated directly (1):
- Usp5 (Ubiquitin specific protease 5): involved in, IMP PMID:25806519
